guanine metabolic process
Saccharomyces cerevisiae S288C, Gene Ontology annotations

The chemical reactions and pathways involving guanine, 2-amino-6-hydroxypurine, a purine that is one of the five main bases found in nucleic acids and a component of a number of phosphorylated guanosine derivatives whose metabolic or regulatory functions are important.

Identifier: GO:0046098
Synonyms: guanine metabolism
Parent terms: is a purine nucleobase metabolic process
Child terms with annotated genes: guanine catabolic process (1); guanine biosynthetic process (1)
Aspect: biological process
Evidence codes: IEA electronic annotation

Genes annotated directly (1):
- GUD1 (guanine deaminase): involved in, IEA

Further genes annotated to more specific terms (1):
AMD1
